# chitobiosyldiphosphodolichol beta-mannosyltransferase activity

Organism: Sus scrofa
Source: Gene Ontology annotations
Aspect: molecular function
Evidence codes: IEA electronic annotation

Catalysis of the reaction: an N,N'-diacetylchitobiosyl-diphospho-di-trans,poly-cis-dolichol + GDP-alpha-D-mannose = a beta-D-Man-(1->4)-beta-D-GlcNAc-(1->4)-alpha-D-GlcNAc-diphospho-di-trans,poly-cis-dolichol + GDP + H+.

Genes annotated directly (1):
- ALG1 (ALG1 chitobiosyldiphosphodolichol beta-mannosyltransferase): enables, IEA

Identifier: GO:0004578
Parent terms: is a beta-1,4-mannosyltransferase activity; is a GlcNAc(2)-PP-Dol mannosyltransferase activity
